Phenotype: resistance to chemicals: decreased (apramycin)
Species: Saccharomyces cerevisiae S288C
Database: Saccharomyces Genome Database phenotype annotations
Parent terms: is a resistance to chemicals: decreased

Genes whose perturbation gives this phenotype (1):
- CBF5 (pseudouridine synthase CBF5): reduction of function, phenotype assays PMID:40173234
